ZNF587B (zinc finger protein 587B)
Homo sapiens, ChEA3 tissue library, adipose

Content: genes co-expressed with the factor in samples of this tissue

Co-expressed genes (300):
ZNF808, BIRC6, ZNF708, KIAA0825, ZNF264, KDM5A, ATAD2B, CPLANE1, MDN1, BDP1, APLF, MCM9, MCPH1, PRDM5, TOR1AIP2, ZNF81, ALMS1, ZNF814, DDHD1, ZNF141, PUS7L, MTAP, SPG11, ERCC6L2, GPATCH2L,
BTBD18, DMXL1, ZNF407, ZNF782, OTULIN, SLC60A2, SETX, SRFBP1, ZNF236, NRDE2, MTPAP, MED13, ZBED6, ZNF451, KIAA0586, HELZ, TPH2, TOGARAM1, CEP350, PDE12, TSEN2, ZNF292, CLASP2, AVL9, DNAJC16,
ZNF714, TULP4, POFUT3, RIF1, QTRT2, TMPPE, ZNF417, ADAM32, ZNF611, ZNF587, ZNF484, RP11-646I6.3, RP11-9J18.1, BRWD1, TIGD1, CHRM5, CHD9, CFL1P1, INVS, SHPRH, SRD5A1, NAA25, USP45, ZNF543, EFCAB5,
ZNF552, ZNF124, CCDC169, USF3, GAPVD1, ZNF394, UBE3D, NF1, GIGYF2, HERC1, ZNF460, TET1, TTC21B, RP11-484L7.2, ASH1L, RRP8, SMG1, RP11-454F8.2, AGO3, SMG1P3, CTD-2554C21.2, CYP20A1, KCNV1, ZNF442, PGBD2,
UTP20, SLC22A25, RAD51B, TMED8, ZNF776, VPS13D, RANBP2, SMAD2, CLOCK, PCDHGA8, KMT2C, ZSCAN25, ZNF91, CDK12, DIP2B, DLEU1, ZNF555, SERPINA10, ICE1, ALG11, ZNF544, RP11-453N18.1, ZNF549, CHP2, MPV17L,
FCRL5, INO80D, SBNO1, ERVW-1, ZFYVE26, TMEM33, LONP2, XRCC2, ZNF233, ZNF800, ZNF586, ZNF347, CCDC7, ZNF805, TCAF2, BTBD7, ZNF773, RLIM, ZNF562, VPS13B, ZNF626, ZNF250, NBEAL1, PCBD2, RELL1,
APELA, VPS13C, ZBTB37, IGFL4, EXOSC6, ZNF429, ZNF644, DNM1P47, VPS13A, MDM4, RP11-536C10.3, SMG1P1, UBR5, CFAP69, ANKRD17, TASOR2, EPPIN, GLB1L3, ZDBF2, BRAF, SYDE2, TEX35, RIMBP3C, TEX10, TRIP12,
DHX8, RP11-386I23.1, THADA, PCDHGB8P, SPATA31G1, FBXO15, RANBP17, NOTCH2NLA, ZNF471, CSMD3, MPHOSPH9, GVQW1, DST, RALGAPA1P1, TRAF6, TUT4, NPAT, RP11-288K12.1, LRIG2, B4GALNT2, LIG3, ANKRD26, ZNF780B, ZNF480, DNAJB7,
XRN1, CCDC30, PCNX1, ZNF675, USP34, SPICE1, ACSM2A, ATM, OSBPL10, MLH3, MAP3K13, UTRN, TYW5, RP11-274B21.1, CBX5, ANKRD36B, RP1-76C18.1, TRPM7, BLTP1, WDFY3, CCNT1, NUP155, YAF2, ZNF623, BAZ2B,
AKR1B15, C12orf60, INSYN2A, ZNF283, TAS2R30, ZNF772, PLCG2, ARFGEF2, RP11-216N14.7, RP11-203I2.2, IRGQ, HECTD1, USP31, POTEC, PLEKHA5, RBM15, RP11-124L9.2, RP11-749H20.3, DPY19L2P2, SCLT1, KDM4C, RAPGEF6, ZNF493, ACSBG1, BRWD3,
ASB4, GADL1, RALGAPA1, CHD6, TAS2R19, HMBOX1, MTRFR, BORCS5, ZNF841, ANAPC1, ZNF667, MTR, CCDC90B, CCDC171, ADGB, CRYBG3, ABCA1, CAPS2, AP000769.1, VTI1A, ZNF737, ATG2B, RP11-176H8.1, LHFPL5, SMG1P5,
TSPAN19, FAT1, PLEKHM3, THAP6, AC008072.1, DENND2C, ZBTB24, MAGI2, FBXL2, PHF20L1, ZNF486, GALR1, QSER1, HOOK3, FRYL, HSD17B2, MYCBP2, CCDC144A, EDRF1, REST, SCART1, UBR1, RP11-578F21.1, HSPD1P11, FABP2
